Organism: Homo sapiens
Source: Harmonizome dataset TISSUES Text-mining Tissue Protein Expression Evidence Scores
Set type: tissue
Association: protein-tissue associations from automated text-mining of biomedical literature
Measurement: association by text-mining

Genes (435):
TNF, ALB, GJB6, TLR4, IL6, HAMP, GOT1, FN1, GOT2, MRC1, IL1B, FTH1, FTL, TF, GBA1, SLC40A1, CD68, LARS1, CLEC4M, HMOX1, CYP2E1, HFE, PRNP, EDA, STAB1,
TGFB1, ICAM1, CLEC4G, SOD2, IL10, ACP3, DECR1, LBP, HPR, HP, FASLG, STAB2, GUSB, MYD88, CAT, HJV, CD4, F8, MPO, IL18, ALPG, ALPL, ALPP, TFR2, CTSD,
CD163, TLR2, HNRNPM, CLEC4F, CD79A, IL1A, STAT3, LYZ, SCRN3, CCL2, GAL, PTGDS, CR1, PPARA, CD209, PNP, HMGB1, TLR9, NFKBIA, ASGR1, MGAT4C, HEXD, PTGS2, CP, CASP3,
NOS2, ITGAM, TIMP1, TBXAS1, SCARB1, IRF6, TFRC, CCL3, LDLR, GPBAR1, GLB1, VSIG4, IRAK4, APOE, LGALS9, LTF, COL23A1, VWF, VCAM1, SELP, TLR3, IRF3, F2, DNTT, GPT,
HPX, UACA, CHIT1, EDN1, G6PD, INS, CD40, AOAH, F3, CCL13, PPARG, SORD, C5AR1, PLEKHM3, MARCO, MSR1, RHBDD3, HMGA2, CCR2, LRRC3, KIAA0753, IFNA4, DUOX2, DUOX1, APOB,
GPX1, GPX5, STARD4, MAPK8, MMP2, NOS3, ASGR2, AFP, LEP, IL2, TSPO, AP1B1, SERPINC1, ICAM3, GPX4, C3, JUN, NACAD, HBA2, SELE, CEACAM6, TLR1, CARD17P, GALNS, CXCL10,
PCNA, HBA1, DPP4, GGT1, TNFRSF1A, CAV1, PLA2G1B, GSTA3, CYBRD1, GSTA4, GSTA2, SLC11A2, GSTA1, DPY19L1, F9, UCP2, CD80, NID1, NR1H4, KCTD9, TYR, LPL, MAN1A2, IDUA, CD86,
GLMP, MED31, LY96, SCARB2, CYP1A2, CSRP2, RBP1, GCOM1, SCARF1, CXCL9, GFER, SMPD1, CD36, IKBKB, TDO2, IFNA1, HADH, TNFSF18, HOXA1, PRF1, CXCL8, CLEC7A, AKT1, TRIAP1, CD163L1,
MMP9, MET, CD1D, CPAMD8, PYGB, SLC22A7, LGALS3, PYGL, PYGM, SPP1, GCG, CRP, M6PR, CD34, PIGA, EDNRA, PKM, MMP13, HGF, CCR5, ALOX5, SLC11A1, HEPH, USP11, NLRP3,
CD40LG, LYVE1, HLA-E, ABCB11, FLVCR1, VEGFA, HLA-B, CD44, ST6GALNAC5, CYP1A1, APEH, KDR, IFT122, PLG, SLC6A6, ABCA6, ADCY9, NT5E, B2M, KLKB1, ABCA1, RPTN, PCLAF, MAN2B1, WTIP,
CD72, MGARP, CXCL5, PLAT, SERPINE1, LEPR, FLT1, SLC10A1, CSF2, SST, PPP6R2, FCGR2B, IDS, ABCA5, AKAP17A, TBXA2R, ARG1, TFPI, IGFBP3, MX1, PTAFR, PDCD1, RNASEH2A, CYP7A1, GZMB,
CXCL1, RPS19BP1, SAA1, ALDH2, SIRPA, GUCY2C, CTLA4, CPT1A, AMBP, NPR1, ITIH2, CXCL2, SIGLEC11, PADI3, LMCD1, PKLR, EHD3, CPB1, SAA2, PCNP, EGR1, COL1A2, MDH1, NLRP4, FASN,
OSM, TREM1, LTC4S, GP9, IL15, CD55, FGL2, PMM1, TCN2, ITPKC, GPX6, MBL2, GPT2, P2RX7, IGF1, MS4A1, GPX8, ITIH1, CTSA, CPS1, CCR1, THBD, SOAT1, IL17A, IRAK3,
BCL2L1, LHCGR, CD46, MMP7, CFI, BTF3, MAPK9, CALM3, CALM2, CX3CL1, ZBTB25, CALM1, CD81, VARS1, TNFSF10, MRPL12, ANXA5, IRAK1, RMDN3, PROK1, C1R, DMGDH, CTSB, IGFBP1, IFNA2,
COBL, HAVCR2, DGKE, LMO3, PDCD1LG2, CXCL16, ESAM, RPS18P12, S100A9, MGST1, RPS18, CYP2B6, CTSS, TCIM, CSF1, SLAMF7, CLCF1, CES1, TXNDC12, MEFV, MMP1, GGT2P, ESR1, SCARA5, PPIG,
HTR2B, WNT2, TFEC, RAMP2, TIGIT, FGF16, RPS2, CHRDL2, NLRP1, RTKN, CPD, ZNF224, MCAM, RND3, HHIP, EFEMP1, TICAM2, AATF, GLG1, NLRC4, SGO1, AIM2, ESM1, RAC3, RAC1,
FZD4, CDH5, EDNRB, DGCR8, JAM3, WRN, DDAH1, CD274, LSS, NRP1, CEACAM5, ENTPD1, TFPI2, ROCK2, TNFAIP3, IL33, SRGN, MBTPS1, CDH13, ISG20, CXCR6, IL4R, IFNL3, KLK15, SREBF1,
IRF7, DCN, A1CF, LTB, STAT1, FOXP3, ANXA4, C1orf174, HSPA4, PROM2

Set: reticuloendothelial system
A diffuse system of cells of varying lineage that include especially the macrophages and the phagocytic endothelial cells lining blood sinuses and that were originally grouped together because of their supposed phagocytic properties based on their ability to take up the vital dye trypan blue. (BRENDA Tissue and Enzyme Source Ontology, BTO_0001174)
